Organism: Homo sapiens
Source: miEAA, NPInter precursor

microRNAs (2):
hsa-mir-6838, hsa-mir-107

microRNA set: MBD1
